# tRNA (5-carboxymethyluridine(34)-5-O)-methyltransferase activity

Organism: Homo sapiens
Source: Gene Ontology annotations
Aspect: molecular function
Evidence codes: EXP inferred from experiment; IBA biological aspect of ancestor; IDA direct assay; IEA electronic annotation

Catalysis of the reaction: 5-(carboxymethyl)uridine34 in tRNA + S-adenosyl-L-methionine = 5-(2-methoxy-2-oxoethyl)uridine34 in tRNA + S-adenosyl-L-homocysteine. The methylation occurs on the modified base.

Genes annotated directly (2):
- ALKBH8 (alkB homolog 8, tRNA methyltransferase): enables, EXP PMID:20123966; EXP PMID:20308323; EXP PMID:31079898; IEA; 1 more
- TRMT9B (tRNA methyltransferase 9B (putative)): enables, IBA

Complexes and other annotated entities (1):
- ALKBH8 (alkB homolog 8, tRNA methyltransferase): enables, EXP PMID:20123966; EXP PMID:20308323; EXP PMID:31079898; IEA; 1 more

Identifier: GO:0106335
Parent terms: is a tRNA (uridine) methyltransferase activity
